Relations of Homo sapiens PGRMC2 in curated interaction databases, through Pathway Commons

PGRMC2 interacts with ABCC1 (BioGRID) [PMID 22939629]; ACBD5 (BioGRID) [PMID 34079125]; ADIPOR2 (BioGRID) [PMID 35993436]; AKAP1 (BioGRID) [PMID 34079125]; ALK (IntAct/BioGRID) [PMID 35384245]; ANKRD46 (BioGRID) [PMID 35271311]; AQP10 (IntAct/BioGRID) [PMID 32296183]; ARF6 (BioGRID) [PMID 34079125]; ARMC8 (BioGRID) [PMID 29911972]; ART5 (BioGRID) [PMID 32296183]; ATG9A (BioGRID) [PMID 34369648]; ATP13A1 (BioGRID) [PMID 35271311]; ATP2A1 (BioGRID) [PMID 34079125]; ATP2A2 (BioGRID) [PMID 35271311]; AXL (BioGRID) [PMID 35022314]; B3GAT1 (BioGRID) [PMID 34079125]; B3GNT3 (BioGRID) [PMID 33961781]; BAG4 (IntAct/BioGRID) [PMID 32296183]; BCAP31 (BioGRID) [PMID 34079125, 35271311]; BEND7 (HPRD) [PMID 16189514]; C5 (IntAct/BioGRID) [PMID 32296183]; CA9 (BioGRID) [PMID 28692057]; CANX (IntAct/BioGRID) [PMID 29568061, 35271311]; CCDC47 (BioGRID) [PMID 35271311]; CCDC6 (BioGRID) [PMID 35384245].
PGRMC2 interacts with CCDC8 (BioGRID) [PMID 24711643]; CCDC85B (HPRD) [PMID 16189514]; CD74 (IntAct/BioGRID) [PMID 30833792]; CDC42 (BioGRID) [PMID 31871319]; CDH1 (BioGRID) [PMID 25468996]; CDK7 (BioGRID) [PMID 36042349]; CFTR (IntAct/BioGRID) [PMID 26618866, 36012204]; CKAP4 (BioGRID) [PMID 34079125]; CLDN4 (BioGRID) [PMID 36237976]; CLEC4E (BioGRID) [PMID 34709727]; CNR2 (IntAct/BioGRID) [PMID 31616248]; COIL (HPRD) [PMID 16713569]; COMTD1 (BioGRID) [PMID 33961781]; COPS2 (HPRD) [PMID 12522100]; COPZ1 (BioGRID) [PMID 35271311]; COQ8A (IntAct/BioGRID) [PMID 32707033]; COX14 (IntAct/BioGRID) [PMID 29568061]; COX20 (IntAct/BioGRID) [PMID 32296183]; COX8A (BioGRID) [PMID 34079125]; CTDNEP1 (IntAct/BioGRID) [PMID 27880917]; CUTC (HPRD) [PMID 16189514]; CXADR (BioGRID) [PMID 34079125]; CYB561D2 (IntAct/BioGRID) [PMID 32296183]; CYB5B (BioGRID) [PMID 31536960]; CYB5R3 (BioGRID) [PMID 31536960].
PGRMC2 interacts with CYP2C18 (BioGRID) [PMID 33961781]; CYP2C9 (BioGRID) [PMID 34079125]; CYP4F2 (IntAct/BioGRID) [PMID 32296183]; DCTD (HPRD) [PMID 16189514]; DCTPP1 (HPRD) [PMID 16189514]; DDOST (BioGRID) [PMID 35271311]; DERL1 (IntAct/BioGRID) [PMID 22119785, 34079125]; DGAT2L6 (IntAct/BioGRID) [PMID 32296183]; DHFR2 (BioGRID) [PMID 34079125]; DHPS (HPRD) [PMID 16189514]; DHRSX (IntAct/BioGRID) [PMID 32296183]; DMRTB1 (HPRD) [PMID 16189514]; DNAJC1 (BioGRID) [PMID 33957083]; DNAJC25 (BioGRID) [PMID 33957083]; DPP4 (BioGRID) [PMID 34709727]; DUSP22 (BioGRID) [PMID 27432908]; DUSP23 (BioGRID) [PMID 27432908]; EFNB2 (IntAct) [PMID 28904190]; EI24 (IntAct/BioGRID) [PMID 32296183]; ELOVL5 (BioGRID) [PMID 34079125]; EMD (BioGRID) [PMID 34079125]; ENOX1 (HPRD) [PMID 16189514]; EPHA8 (IntAct/BioGRID) [PMID 35384245]; ERGIC1 (BioGRID) [PMID 34079125]; ERGIC2 (BioGRID) [PMID 34079125].
PGRMC2 interacts with ESR2 (BioGRID) [PMID 29509190]; EVC2 (IntAct/BioGRID) [PMID 26638075]; FA2H (IntAct/BioGRID) [PMID 32296183]; FADS3 (BioGRID) [PMID 33961781]; FAM241A (BioGRID) [PMID 35271311]; FAXDC2 (IntAct/BioGRID) [PMID 32296183]; FFAR1 (BioGRID) [PMID 33961781]; FGFR1 (IntAct/BioGRID) [PMID 35384245]; FGFR3 (IntAct/BioGRID) [PMID 35384245]; FGFR4 (IntAct/BioGRID) [PMID 35384245]; FKBP8 (BioGRID) [PMID 32877691]; FLT4 (IntAct/BioGRID) [PMID 35384245]; FXYD6 (IntAct/BioGRID) [PMID 32296183]; GET3 (IntAct/BioGRID) [PMID 32296183]; GHITM (IntAct/BioGRID) [PMID 32296183]; GID8 (IntAct/BioGRID) [PMID 27173435, 33961781]; GJA1 (BioGRID) [PMID 34079125]; GJD3 (BioGRID) [PMID 34079125]; GNMT (HPRD) [PMID 16189514]; GOLT1B (BioGRID) [PMID 35271311]; GP5 (BioGRID) [PMID 33961781]; GPR151 (IntAct/BioGRID) [PMID 32296183]; GPR182 (BioGRID) [PMID 33961781]; HADHB (BioGRID) [PMID 31536960]; HAX1 (BioGRID) [PMID 32877691].
PGRMC2 interacts with HS2ST1 (BioGRID) [PMID 33961781]; HSCB (IntAct/BioGRID) [PMID 28380382]; HSD17B11 (BioGRID) [PMID 34079125]; HSD3B7 (BioGRID) [PMID 34079125]; IGF1R (IntAct/BioGRID) [PMID 35384245]; IKBKE (IntAct) [PMID 17353931]; INSR (IntAct/BioGRID) [PMID 35384245]; ISG15 (BioGRID) [PMID 33024031]; ITGAM (IntAct/BioGRID) [PMID 32296183]; ITPRIP (IntAct/BioGRID) [PMID 32296183, 35271311]; KCTD17 (HPRD) [PMID 16189514]; KIF3A (BioGRID) [PMID 33961781]; KRAS (BioGRID) [PMID 34079125]; KRT15 (HPRD) [PMID 16189514]; KXD1 (HPRD) [PMID 16189514]; LAMP1 (IntAct/BioGRID) [PMID 29568061, 34079125]; LAMP2 (BioGRID) [PMID 34079125]; LAMP3 (BioGRID) [PMID 34079125]; LBR (BioGRID) [PMID 35271311]; LGALS9 (BioGRID) [PMID 31995728]; LIFR (IntAct) [PMID 31585087]; LINC00632 (BioGRID) [PMID 36527092]; LMAN1 (BioGRID) [PMID 34079125]; LMBR1L (BioGRID) [PMID 31073040]; LMNA (IntAct/BioGRID) [PMID 22412018, 24927568, 29568061, 34079125].
PGRMC2 interacts with LMNB1 (BioGRID) [PMID 34079125]; LNPK (BioGRID) [PMID 34079125]; LPAR2 (BioGRID) [PMID 33961781]; LPAR3 (IntAct/BioGRID) [PMID 32296183]; LRRC59 (BioGRID) [PMID 34079125]; MAGEA11 (HPRD) [PMID 16189514]; MALL (IntAct/BioGRID) [PMID 32296183]; MAPK15 (BioGRID) [PMID 36736316]; MAPRE2 (HPRD) [PMID 16189514]; MAPT (IntAct) [PMID 35063084]; MARCHF5 (BioGRID) [PMID 32877691]; MARCKS (BioGRID) [PMID 34079125]; MBNL1 (BioGRID) [PMID 33961781]; MFHAS1 (IntAct/BioGRID) [PMID 29513927, 33961781]; MFSD5 (IntAct/BioGRID) [PMID 32296183]; MGST1 (BioGRID) [PMID 31536960]; MICA (BioGRID) [PMID 26186194]; MLXIPL (HPRD) [PMID 15163635]; MRPL42 (BioGRID) [PMID 33961781]; MTCH1 (BioGRID) [PMID 32877691]; MTCH2 (BioGRID) [PMID 32877691]; MTNAP1 (BioGRID) [PMID 32877691]; NAA40 (BioGRID) [PMID 33916271]; NCLN (BioGRID) [PMID 35271311]; NIPSNAP2 (BioGRID) [PMID 31536960].
PGRMC2 interacts with NOL3 (HPRD) [PMID 16189514]; NPC1 (BioGRID) [PMID 33144569]; NTRK1 (BioGRID) [PMID 25921289]; NTRK3 (IntAct/BioGRID) [PMID 35384245]; NUDT21 (HPRD) [PMID 16189514]; NUP155 (BioGRID) [PMID 34079125]; NUP160 (BioGRID) [PMID 24927568]; NUP35 (BioGRID) [PMID 24927568]; OPTN (BioGRID) [PMID 31723608]; ORMDL1 (IntAct/BioGRID) [PMID 32296183]; OTULIN (BioGRID) [PMID 36398858]; OTULINL (BioGRID) [PMID 31056421]; P2RY6 (IntAct/BioGRID) [PMID 30833792]; PANX1 (BioGRID) [PMID 34079125]; PCBD1 (HPRD) [PMID 16189514]; PCM1 (BioGRID) [PMID 35384245]; PEDS1 (BioGRID) [PMID 32296183]; PEDS1-UBE2V1 (BioGRID) [PMID 32296183]; PEX16 (IntAct/BioGRID) [PMID 32296183]; PGRMC1 (IntAct/BioGRID) [PMID 32296183, 35271311]; PLGRKT (IntAct) [PMID 29568061]; PLLP (IntAct/BioGRID) [PMID 32296183]; PMF1 (BioGRID) [PMID 26186194]; PMP22 (IntAct/BioGRID) [PMID 32296183]; PNPLA6 (BioGRID) [PMID 35271311].
PGRMC2 interacts with POMK (IntAct/BioGRID) [PMID 32707033]; POR (BioGRID) [PMID 35271311]; PPM1H (IntAct/BioGRID) [PMID 27880917]; PRMT6 (BioGRID) [PMID 33961781]; PRTFDC1 (HPRD) [PMID 16189514]; PTPN1 (BioGRID) [PMID 32877691]; PTRH2 (BioGRID) [PMID 29568061]; PXMP2 (BioGRID) [PMID 34079125]; RAB11A (BioGRID) [PMID 34079125, 37232246]; RAB25 (BioGRID) [PMID 37232246]; RAB29 (BioGRID) [PMID 35271311]; RAB2A (BioGRID) [PMID 34079125]; RAB35 (BioGRID) [PMID 34079125]; RAB3B (BioGRID) [PMID 34079125]; RAB4A (BioGRID) [PMID 34079125, 37232246]; RAB5A (BioGRID) [PMID 34079125]; RAB5C (BioGRID) [PMID 34079125]; RAB9A (BioGRID) [PMID 34079125]; RABAC1 (HPRD) [PMID 16189514]; RAC1 (BioGRID) [PMID 31871319]; RAC2 (BioGRID) [PMID 31871319]; RAC3 (BioGRID) [PMID 31871319]; RAF1 (BioGRID) [PMID 36244648]; REEP5 (BioGRID) [PMID 34079125]; RER1 (BioGRID) [PMID 35271311].
PGRMC2 interacts with RET (IntAct/BioGRID) [PMID 35384245]; RHBDD1 (BioGRID) [PMID 31177093]; RHBDF2 (BioGRID) [PMID 31177093]; RHOA (BioGRID) [PMID 31871319]; RHOC (BioGRID) [PMID 31871319]; RHOD (BioGRID) [PMID 31871319]; RHOF (BioGRID) [PMID 31871319]; RHOG (BioGRID) [PMID 31871319]; RHOT2 (BioGRID) [PMID 32877691]; RMDN3 (BioGRID) [PMID 32877691]; RMND5B (IntAct/BioGRID) [PMID 27173435]; RND2 (BioGRID) [PMID 31871319]; RNF4 (BioGRID) [PMID 29180619]; RNF8 (IntAct/BioGRID) [PMID 32296183]; ROR2 (IntAct/BioGRID) [PMID 35384245]; RPIA (HPRD) [PMID 16189514]; RPN1 (BioGRID) [PMID 34079125, 35271311]; RPN2 (BioGRID) [PMID 34079125, 35271311]; RUSF1 (IntAct/BioGRID) [PMID 32296183]; S100A1 (HPRD) [PMID 16189514]; SEC61B (BioGRID) [PMID 34079125, 35271311]; SEC62 (BioGRID) [PMID 34079125]; SEC63 (BioGRID) [PMID 33957083]; SERINC2 (BioGRID) [PMID 33961781]; SERPINA5 (IntAct/BioGRID) [PMID 30021884].
PGRMC2 interacts with SFXN1 (IntAct/BioGRID) [PMID 32296183]; SLC16A13 (IntAct/BioGRID) [PMID 32296183]; SLC25A46 (BioGRID) [PMID 32877691]; SLC30A8 (IntAct/BioGRID) [PMID 32296183]; SLC35B1 (BioGRID) [PMID 35271311]; SLC38A1 (IntAct/BioGRID) [PMID 32296183]; SLC39A13 (IntAct/BioGRID) [PMID 32296183]; SLC6A3 (BioGRID) [PMID 34709416]; SLC9B2 (IntAct/BioGRID) [PMID 32296183]; SMPD2 (IntAct/BioGRID) [PMID 32296183]; SNF8 (HPRD) [PMID 16189514]; SPCS3 (BioGRID) [PMID 35271311]; SPPL2B (BioGRID) [PMID 33961781]; SPTLC1 (BioGRID) [PMID 35271311]; SSR1 (BioGRID) [PMID 34079125, 35271311]; SSUH2 (BioGRID) [PMID 33961781]; ST6GAL2 (IntAct/BioGRID) [PMID 32296183]; ST7 (BioGRID) [PMID 29395067]; STIM1 (BioGRID) [PMID 34079125]; STT3B (BioGRID) [PMID 35271311]; STX3 (IntAct/BioGRID) [PMID 32296183]; STX4 (BioGRID) [PMID 34079125]; STX7 (BioGRID) [PMID 34079125]; STYK1 (IntAct/BioGRID) [PMID 35384245]; SYNE3 (BioGRID) [PMID 34079125].
PGRMC2 interacts with TAS2R19 (IntAct/BioGRID) [PMID 32296183]; TCTN2 (IntAct/BioGRID) [PMID 26638075]; TCTN3 (IntAct/BioGRID) [PMID 26638075]; TECR (IntAct/BioGRID) [PMID 32296183]; TEX101 (IntAct/BioGRID) [PMID 30097533]; TF (IntAct/BioGRID) [PMID 32296183]; TFRC (BioGRID) [PMID 34709727]; TGOLN2 (IntAct/BioGRID) [PMID 29568061]; THOC7 (HPRD) [PMID 12951069]; TIFA (HPRD) [PMID 16189514]; TMEM107 (IntAct/BioGRID) [PMID 32296183]; TMEM109 (IntAct/BioGRID) [PMID 30021884]; TMEM17 (IntAct/BioGRID) [PMID 26638075]; TMEM187 (IntAct/BioGRID) [PMID 32296183]; TMEM19 (IntAct/BioGRID) [PMID 32296183]; TMEM208 (IntAct/BioGRID) [PMID 32296183]; TMEM216 (IntAct/BioGRID) [PMID 26638075]; TMEM60 (IntAct/BioGRID) [PMID 32296183]; TMEM67 (IntAct/BioGRID) [PMID 26638075]; TMEM86A (IntAct/BioGRID) [PMID 32296183]; TMEM86B (IntAct/BioGRID) [PMID 32296183]; TMPO (BioGRID) [PMID 34079125]; TMPRSS11B (BioGRID) [PMID 34709727]; TMT1A (BioGRID) [PMID 34079125]; TOMM22 (BioGRID) [PMID 31536960].
PGRMC2 interacts with TRAF2 (HPRD) [PMID 16189514]; TRIM21 (HPRD) [PMID 16189514]; TRIM67 (BioGRID) [PMID 36215168]; TRIP13 (HPRD) [PMID 16189514]; TSC22D4 (HPRD) [PMID 16189514]; TSPAN2 (IntAct/BioGRID) [PMID 32296183]; UBE2V1 (BioGRID) [PMID 32296183]; UBXN8 (IntAct/BioGRID) [PMID 32296183]; UFL1 (BioGRID) [PMID 32807901]; VAPA (IntAct/BioGRID) [PMID 32296183, 35271311]; VEZT (BioGRID) [PMID 32296183]; VIM (HPRD) [PMID 16189514]; VIRMA (BioGRID) [PMID 29507755]; VMP1 (IntAct/BioGRID) [PMID 30833792]; WIF1 (BioGRID) [PMID 33961781]; YIPF2 (IntAct/BioGRID) [PMID 32296183]; YWHAQ (HPRD) [PMID 15163635]; ZBED1 (HPRD) [PMID 16189514]; ZDHHC21 (IntAct/BioGRID) [PMID 32296183]; ZFPL1 (IntAct/BioGRID) [PMID 32296183]; ZRANB1 (BioGRID) [PMID 35944360].